Organism: Mus musculus
Source: Alliance of Genome Resources curated wild-type expression
Aspect: anatomical structure

Genes expressed here (15):
- T (brachyury, T-box transcription factor T): (TS11, RNA in situ) PMID:8565836; (TS11, RNA in situ) PMID:1821859; 6 more
- Shh (sonic hedgehog signaling molecule): (TS11, RNA in situ) PMID:7916661; (TS11, RNA in situ) PMID:12361967
- Pou5f1 (POU domain, class 5, transcription factor 1): (TS11, immunohistochemistry) PMID:18213575
- Cripto (cripto, EGF-CFC family member): (TS11, RNA in situ) PMID:7916676
- Zic2 (zinc finger protein of the cerebellum 2): (TS11, RNA in situ) PMID:15261827
- Cfc1 (cryptic, EGF-CFC family member 1): (TS11, RNA in situ) PMID:9053319
- Cobl (cordon-bleu WH2 repeat): (TS11, RNA in situ) PMID:7586755; (TS11, knock-in reporter) PMID:7586755
- Lhx1 (LIM homeobox protein 1): (TS11, RNA in situ) PMID:8565836; (TS11, RNA in situ) PMID:10498685; 1 more
- Otx2 (orthodenticle homeobox 2): (TS11, RNA in situ) PMID:10985852; (TS11, knock-in reporter) PMID:10985852
- Notch2 (notch 2): (TS11, RNA in situ) PMID:12441287
- Foxa2 (forkhead box A2): (TS11, immunohistochemistry) PMID:10498685; (TS11, immunohistochemistry) PMID:7700351; 4 more
- Acvr1 (activin A receptor, type 1): (TS11, immunohistochemistry) PMID:15531373
- Arhgef16 (Rho guanine nucleotide exchange factor 16): (TS11, RNA in situ) PMID:14613977
- D230030E09Rik (Riken cDNA D230030E09 gene): (TS11, RNA in situ) PMID:20153842
- Foxd4 (forkhead box D4): (TS11, RNA in situ) PMID:8530406

Structure: notochordal process
Identifier: EMAPA:16102
Parent terms: part of chordamesoderm
